GO term: entry receptor-mediated virion attachment to host cell
Species: Sus scrofa
Database: Gene Ontology annotations
Description: The process by which a virion attaches to a host cell by binding to a receptor on the host cell surface that mediates/triggers viral entry by endocytosis/pinocytosis or by inducing fusion/penetration.
Identifier: GO:0098670
Synonyms: viral attachment to host entry receptor
Parent terms: is a receptor-mediated virion attachment to host cell
Aspect: biological process
Evidence codes: IEA electronic annotation

Genes annotated directly (2):
- ACE2 (angiotensin converting enzyme 2): involved in, IEA
- TMPRSS2 (transmembrane serine protease 2): involved in, IEA
